germ cell development
Xenopus laevis, Gene Ontology annotations

The process whose specific outcome is the progression of an immature germ cell over time, from its formation to the mature structure (gamete). A germ cell is any reproductive cell in a multicellular organism.

Identifier: GO:0007281
Synonyms: germ-cell development
Parent terms: is a developmental process involved in reproduction; is a cellular process involved in reproduction in multicellular organism; is a cell development; part of gamete generation
Child terms with annotated genes: spermatid development (14); oogenesis (14); oocyte development (13); genomic imprinting (1)
Aspect: biological process
Evidence codes: IEA electronic annotation; IMP mutant phenotype; ISS sequence or structural similarity

Genes annotated directly (6):
- ddx4.L (DEAD-box helicase 4 L homeolog): acts upstream of or within, IMP PMID:9338598
- tdrd5.L (tudor domain containing 5 L homeolog): acts upstream of or within, IEA
- dazl.L (deleted in azoospermia-like L homeolog): acts upstream of or within, IMP PMID:10631166; ISS
- dnd1.L (DND microRNA-mediated repression inhibitor 1 L homeolog): acts upstream of or within, IEA
- grip2.L (glutamate receptor interacting protein 2 L homeolog): acts upstream of or within, IMP PMID:17936745
- gmcl1.L (germ cell-less, spermatogenesis associated 1 L homeolog): acts upstream of or within, IEA

Further genes annotated to more specific terms (26):
- rnf8.S (ring finger protein 8, E3 ubiquitin protein ligase S homeolog)
- rnf8.L (ring finger protein 8, E3 ubiquitin protein ligase L homeolog)
- zar1l.L (zygote arrest 1 like L homeolog)
- yif1b.L (Yip1 interacting factor homolog B, membrane trafficking protein L homeolog)
- zar1l.S (zygote arrest 1 like S homeolog)
- zar1l2.S (zygote arrest 1 like 2 S homeolog)
- psme4.L (proteasome activator subunit 4 L homeolog)
- igf1r.S (insulin like growth factor 1 receptor S homeolog)
- prmt7.L (protein arginine methyltransferase 7 L homeolog)
- plk1.S (polo like kinase 1 S homeolog)
- cftr.L (cystic fibrosis transmembrane conductance regulator L homeolog)
- dcaf13.L (DDB1 and CUL4 associated factor 13 L homeolog)
- adad1.L (adenosine deaminase domain containing 1 L homeolog)
- fxr1.L (FMR1 autosomal homolog 1 L homeolog)
- pld6.S (phospholipase D family member 6 S homeolog)
- nme5.L (NME/NM23 family member 5 L homeolog)
- hormad1.S (HORMA domain containing 1 S homeolog)
- spdyc.S (speedy/RINGO cell cycle regulator family member C S homeolog)
- dnah12.L (dynein, axonemal, heavy chain 12 L homeolog)
- fxr1.S (FMR1 autosomal homolog 1 S homeolog)
- cfap44.L (cilia and flagella associated protein 44 L homeolog)
- zar1.S (zygote arrest 1 S homeolog)
- stk10.S (serine/threonine kinase 10 S homeolog)
- dnali1.S (dynein axonemal light intermediate chain 1 S homeolog)
- pgat.L (Primordial germ cell-associated transcript protein L homeolog)
- spdyc.L (speedy/RINGO cell cycle regulator family member C L homeolog)
